# Parietal Foramina with Cleidocranial Dysplasia

Organism: Rattus norvegicus
Source: Rat Genome Database disease ontology annotations
Evidence codes: ISO sequence orthology

Genes annotated directly (1):
- Msx2 (msh homeobox 2): ISO from CTD; ISO from OMIM; ISO from ClinVar PMID:25741868

Identifier: DOID:9005263
Synonyms: PFMCCD
Parent terms: is a parietal foramina; is a cleidocranial dysplasia
